Organism: Homo sapiens
Source: Enrichr library BioPlex 2017
Set type: proteins that physically interact with the named protein or belong to its complex
Resource: http://bioplex.hms.harvard.edu/

Genes (17):
- HSPD1 (heat shock protein family D (Hsp60) member 1)
- LAMP2 (lysosome associated membrane protein 2)
- SIRT3 (sirtuin 3)
- OXLD1 (oxidoreductase like domain containing 1)
- PMPCA (peptidase, mitochondrial processing subunit alpha)
- TOMM22 (translocase of outer mitochondrial membrane 22)
- BPNT1 (3'(2'), 5'-bisphosphate nucleotidase 1)
- ATP5F1D (ATP synthase F1 subunit delta)
- MTIF2 (mitochondrial translational initiation factor 2)
- CLPP (caseinolytic mitochondrial matrix peptidase proteolytic subunit)
- MRPL12 (mitochondrial ribosomal protein L12)
- LRP1 (LDL receptor related protein 1)
- CD79A (CD79a molecule)
- PREP (prolyl endopeptidase)
- NPM2 (nucleophosmin/nucleoplasmin 2)
- NTAQ1 (N-terminal glutamine amidase 1)
- GLMP (glycosylated lysosomal membrane protein)

Gene list: GTPBP5
